# PMC7138618-ott-13-2843.nxml--Up-lncRNA

Organism: Homo sapiens
Source: Enrichr library Rummagene signatures
Set type: gene sets mined from supplementary tables of open-access papers
Resource: https://rummagene.com/

Labelled up (20):
ABCE1, BRD8, CD44, CMTR2, ETFA, FAM133A, FAM133B, GOLPH3L, KRIT1, MRPL42, NUCLEOLIN, PRKCI, PSMA3, RPL9, RPS6, SEC11C, TBC1D15, THEM4, TMA16, ZGRF1

Study: PMC7138618
